GO term: hematopoietic progenitor cell differentiation
Species: Canis lupus familiaris
Database: Gene Ontology annotations
Description: The process in which precursor cell type acquires the specialized features of a hematopoietic progenitor cell, a class of cell types including myeloid progenitor cells and lymphoid progenitor cells.
Identifier: GO:0002244
Synonyms: haematopoietic progenitor cell differentiation; haemopoietic progenitor cell differentiation; hemopoietic progenitor cell differentiation
Parent terms: is a cell differentiation; part of hemopoiesis
Child terms with annotated genes: myeloid progenitor cell differentiation (1); lymphoid progenitor cell differentiation (4); hematopoietic stem cell differentiation (4)
Aspect: biological process
Evidence codes: IBA biological aspect of ancestor; IEA electronic annotation; ISS sequence or structural similarity

Genes annotated directly (1):
- TGFB1 (transforming growth factor beta 1): involved in, IEA; ISS

Genes annotated directly: involved in, IEA (12):
A0A8I3PRT5, ATF2, BLOC1S2, BMP4, FST, FSTL3, INHBA, MIXL1, PLD4, PRRC2C, PTPRC, SFRP1

Genes annotated directly: involved in, IBA; IEA (4):
TMEM190, ARMC6, KIT, TNFRSF13B

Further genes annotated to more specific terms (6):
- BATF (basic leucine zipper ATF-like transcription factor)
- HOXB4 (homeobox B4)
- LMBR1L (limb development membrane protein 1 like)
- MLF1 (myeloid leukemia factor 1)
- SOX4 (SRY-box transcription factor 4)
- SPI1 (Spi-1 proto-oncogene)
